Organism: Mus musculus
Source: Gene Ontology annotations
Aspect: biological process
Evidence codes: IBA biological aspect of ancestor; IDA direct assay; IMP mutant phenotype

Genes annotated directly (7):
- Irf1 (interferon regulatory factor 1): acts upstream of or within, IMP (occurs in blood) PMID:11359801; IMP (occurs in spleen) PMID:11359801; IMP (occurs in thymus) PMID:11359801
- Psmb11 (proteasome (prosome, macropain) subunit, beta type, 11): acts upstream of or within, IMP (occurs in thymus) PMID:17540904; IMP (occurs in spleen) PMID:31915251
- Pax1 (paired box 1): acts upstream of or within, IMP (occurs in thymus; results in acquisition of features of CD8-positive, alpha-beta T cell) PMID:16093716
- Igtp (interferon gamma induced GTPase): involved in, IDA PMID:25644000
- Tnfsf8 (tumor necrosis factor (ligand) superfamily, member 8): acts upstream of or within, IMP PMID:16177108 | involved in, IBA
- Otud5 (OTU domain containing 5): acts upstream of or within, IMP PMID:25470037
- Satb1 (special AT-rich sequence binding protein 1): acts upstream of or within, IMP (occurs in thymus; results in acquisition of features of CD8-positive, alpha-beta T cell) PMID:10716941; IMP (occurs in spleen; results in acquisition of features of CD8-positive, alpha-beta T cell) PMID:15814699; IMP (occurs in thymus; results in acquisition of features of CD8-positive, alpha-beta T cell) PMID:15814699

Further genes annotated to more specific terms (5):
Bcl2 Eomes Gpr18 Tox Ifng

GO term: CD8-positive, alpha-beta T cell differentiation
The process in which a relatively unspecialized T cell acquires specialized features of a mature CD8-positive, alpha-beta T cell.
Identifier: GO:0043374
Synonyms: CD8-positive, alpha-beta T lymphocyte differentiation; CD8-positive, alpha-beta T-cell differentiation; CD8-positive, alpha-beta T-lymphocyte differentiation
Parent terms: is a CD8-positive, alpha-beta T cell activation; is a alpha-beta T cell differentiation
Child terms with annotated genes: CD8-positive, alpha-beta intraepithelial T cell differentiation (1); CD8-positive, alpha-beta T cell differentiation involved in immune response (2); CD8-positive, alpha-beta T cell lineage commitment (2)
